microRNA: hsa-miR-330-5p
Species: Homo sapiens
Database: DIANA-TarBase v9

Targets supported by Chimeric fragments (2):
ZMAT3, NR3C1

Targets supported by Chimeric fragments, PAR-CLIP (3):
RNF2 ZNF721 TNPO2

Targets supported by HITS-CLIP (942):
INPP5F, URB1, CDC42, OCIAD1, ENSG00000261717, TXNIP, NOC3L, CLSTN3, PUM2, NOMO3, KAZN, DCAF6, BSN, EPHA4, SLC60A1, GRN, ATP13A1, SPON1, OSBPL8, FRMD5, EIF1, RC3H1, SLC5A3, CHRDL1, MDN1,
FBXO21, HDGFL2, PCDHA7, LATS1, KCNC3, OGDHL, TOR1AIP2, SMAP1, UNC13A, FRAT2, VSTM2A, ITSN1, WHAMM, TRIM3, BLOC1S5-TXNDC5, RAI1, NCDN, ZNF362, STXBP5, UBA2, CANX, DCC, SGSM2, UGDH, MEF2C,
PRKG1, B4GALT5, HNRNPAB, H2BC10, FHIT, SNCB, HIVEP1, TAGLN3, MAPK3, STAG1, YTHDC2, MALRD1, HACD3, PCDHA9, PCDHA13, DDX5, KIAA0513, TRPT1, GMFB, MAT2A, PTPRD, PAAF1, APBA2, CLIP3, HPCAL1,
PHYHIP, STRN, AKAP6, ENSG00000284820, RWDD1, ANKLE2, NCAM1, WDFY1, FRRS1, OAZ2, CDS2, THBS1, CYP1B1, REEP5, GOLM1, HYOU1, UNC5C, HS6ST3, ENSG00000284952, CFDP1, PPT1, KARS1, ALG6, FNBP1, TRIP12,
ASPM, MAU2, HERC1, DHX36, ZNF770, HMGA2, BACH2, KDM4B, RABGAP1L, MTMR4, AGAP1, IL16, KCNJ6, TXNDC5, MMP16, SIRT2, TENM2, OSBPL9, SVIL, PIK3AP1, UBE4B, MYO18A, RNF208, MLH1, AHCYL2,
SPG7, KLF12, PRKCE, EFNA1, TMEM167B, FIGNL1, DPF2, IGF1R, SNRPD2, PRPF19, SIK3, SYNGAP1, CSGALNACT1, KLF3, SPOCK1, CDIN1, NPTN, LONRF2, MAGT1, CACNA1F, EPB41L1, TSPYL4, SCN3A, LRP1, NEMF,
USP8, ARPC5L, EMSY, ARFGEF1, ANKRD40, CADPS, SYNE1, ACSL4, SLC33A1, UFM1, COIL, IGF2BP3, RPAP1, SSBP2, PSAP, KIF18A, PHF3, EEFSEC, NHSL2, RARA, PKNOX2, PPM1E, ZNF662, LPAR2, RAPGEF1,
PLOD1, SLC12A6, RALGPS2, MEF2A, CUL3, LRRK2, CNBP, CAPZA1, CNTN2, SUPT4H1, RPS6KA6, NDUFB8, PCDHGA4, LARP4, KDM5A, H2AZ2, QARS1, H3-5, REV1, HDAC1, SLTM, CREG2, DSEL, FAM117B, BCL7A,
MEX3A, SLC6A1, SCAF1, MAD2L1, LCLAT1, SLITRK1, NELL2, TOM1L2, THRAP3, ERBIN, MAPK8, ENSG00000258461, KIF5A, HK1, DDRGK1, SEMA6A, AGFG1, LYRM4, PCDHA11, WEE1, MYO9B, CHD9, MCF2L2, MCOLN3, ST8SIA4,
PRRG1, SCN8A, DCAF10, DELE1, SLC45A4, TTC17, NDFIP1, IPO13, UBQLN1, NFIA, LCA5, ATF4, NRDC, MBNL1, BCL6, PLPPR4, ZMIZ1, TASOR, ENSG00000273167, GSPT1, GIGYF2, CASKIN1, COPA, ENSG00000283580, SUSD4,
ME3, CPSF2, PCDHA12, DDHD1, MINK1, CUL5, EIF2S1, ZSCAN29, TMX2-CTNND1, CIRBP, ENSG00000289694, PSRC1, ASXL2, MAP2, THOP1, BCAN, SLC9A1, CENPB, DERPC, STRBP, PITPNM2, H2BC3, PAK4, CBLB, SYT17,
ANK2, SCAPER, B3GALNT1, ASF1B, ALS2, RET, C6orf120, N4BP2, APPBP2, DBNDD2, CSPG4, SDC3, MRPL24, SYBU, THOC7, CMTM8, TNPO3, COL1A2, LRRC8B, PAK1, PDE8A, R3HDM2, EIF2AK1, PHF12, NECAB1,
ACTR2, SYT13, NEK7, CRISPLD2, ENSG00000258830, DDX3X, IMMP1L, MEIS3, KIAA1549L, FRMD4A, SHPRH, BRAF, PTPRN2, MLPH, MSANTD4, NCALD, NCAN, PRRC2B, RBFOX2, MATR3, FAT3, CLYBL, PGAM5, ENSG00000285238, FOXRED1,
CUEDC1, KANK1, SMARCD2, MYH14, ZFAND3, PIGW, BCOR, ENSG00000286001, HIPK1, ARPP21, UBLCP1, SMC5, ARMCX2, CNTN1, HYI, PLEKHG3, SUGP2, DENND4A, ROCK2, OAS1, RGS7BP, ITM2B, TEAD4, KCNG1, IRGQ,
IGLON5, PTBP3, GDAP1L1, PREX2, NCAPG, ENSG00000285304, CAPZA2, CEP126, SYS1-DBNDD2, ATP6V0A1, ATXN1, TRANK1, SKP1, RHOBTB2, TF, CNKSR2, GALNT7, KHDRBS3, GPATCH8, BRD1, THYN1, KIF2A, MLLT3, DUS1L, MAD1L1,
PCSK1, KBTBD6, CSRNP2, NAXD, HYCC2, PDS5A, CCDC9, BBX, DKK3, APMAP, RAB3GAP2, WDR11, SHANK2, PCDHA4, NAALAD2, CNTNAP1, RAD50, FNDC3A, HPS3, ZMYND8, MATCAP1, ZRANB2, SNX13, GRHPR, AUP1,
THRA, VAPB, SMNDC1, TNR, GMPR, ADISSP, UNC80, NOLC1, PCDH19, VPS13C, DGKI, ENSG00000288674, ENSG00000289791, PDXP, CREB3L2, RBM3, MICALL1, PCDHGC5, VPS4A, KLHL23, CTNND2, MAPDA, PDE4B, PHF21A, RBM42,
NFIB, BPTF, CPNE5, CFAP206, RPTOR, UTP6, NOVA1, MTHFD1, CAMK1, RASSF1, SH3RF1, SAE1, MEMO1, OLFM3, DNMT3B, PCDHA3, FBXO38, TNPO1, CCDC136, SUN1, NKAPD1, GALNS, PHF8, C14orf132, EFCAB14,
TFE3, ATF6B, VPS13B, BMPR2, CD47, NCAM2, TM9SF4, DHX9, NSL1, TAGLN2, HPF1, EIPR1, TBCC, BIVM, FZD6, PALS2, PYGO2, FLNB, SYT11, PRKCG, C1QTNF3-AMACR, COPS7A, CPSF7, WTAP, UBE2J2,
AFF4, COA7, ELOA, NDRG2, GIGYF1, OSBPL11, PCNX2, RBM15B, RABEP1, PEG3, HECW2, CLUH, AK4, GPD2, HIGD2A, SRPK1, RBM10, NDUFAB1, ENSG00000261130, PTPN12, RPS10, MAG, SIRPA, FYRD1, TPP2,
ATP1B1, PCDHGA12, GPS1, CEP85L, DCAF12, ENSG00000284461, PIP4K2C, GTF2F2, EPOR, PWWP2A, SENP7, MOSPD3, MSL2, RTL10, SNF8, COQ8A, COPS2, PPP6R3, ADGRL3, KCNA1, PDE4D, BCLAF3, TEK, GANC, TUBG1,
ATXN2, NAPG, ATPAF1, HELZ, PCSK2, ZNF704, PAK3, SOCS5, GPI, GSN, NOTCH2, ARVCF, SLC38A1, PHTF1, OPA1, SLC9A2, UBE2Z, CLSTN1, PCDHAC2, CSTF3, GRIK1, RO60, PTN, CPE, GAN,
FAM8A1, PPP1R16B, TNK2, AAK1, PCDHA8, SCAF11, PCSK1N, HSD17B10, ALK, SDCCAG8, ADAM22, WDFY4, PURA, CABLES1, GPSM2, OSBPL10, SELENOP, CCDC90B, ENSG00000260914, NABP2, HERC3, AMOTL1, SMURF1, PARP2, TRMT6,
MRPL50, TRIM33, CACNA1D, ZFYVE27, UTRN, HLA-B, CUL4B, ENSG00000289517, CYBRD1, LGALS8, GOLGB1, ADCYAP1R1, KCTD2, ARPC3, PCDHA1, MCF2, SYNM, ATP2B3, INTS13, ENSG00000267561, DOT1L, CFAP410, ETFB, PCDHB11, KIN,
KDM1B, STAU1, SPTAN1, FN3K, ARHGEF11, ENSG00000286192, ENSG00000256500, NSMF, ENSG00000285897, ENSG00000290315, CUL2, ERGIC1, CRELD2, VWA2, CEP295, ENSG00000288721, CRIM1, SNX27, PTPRZ1, RNF44, CLSPN, EIF4EBP2, USP51, ENAH, DDX46,
TFAP2C, FBXL14, PTK2, CHML, TET3, ZNF460, SPHKAP, SEZ6L2, DMD, PPP1R3B, DNAJB2, NPRL3, CYRIA, SLC8A3, SLC39A6, C1orf50, ARPP19, SUPT16H, RASGEF1B, NBDY, BLTP1, PTPN21, ZNF548, UXT, APP,
DENR, PTPRM, CNOT6L, RBFOX1, CTNND1, NRIP1, SEC22A, SH3D19, RPS6KB2, ZNF512B, CLIC1, CADPS2, RPS10-NUDT3, PEAK1, QTMAN, LYSMD1, SV2B, DSCC1, EEA1, KLHL18, SMARCC2, PCDHA5, PMPCB, UBE4A, H2BC12,
AKAP13, TPI1, NBEAL1, PCDHA10, ARHGAP26, KEAP1, OXR1, ARMC8, RHOT1, DGKB, CHD8, EIF2S2, HCK, PCLO, SESN3, TOMM34, SRGAP2, RTL8B, CRTC1, PRICKLE2, NEFH, DERL2, PCDHA2, CTR9, CLCN4,
RDH11, SYT4, ARMC9, BIRC6, MAP1A, FMO5, ESYT1, SLK, KIF1B, SZT2, CBLL1, XPO6, JPH4, ITCH, CHTF8, TUT7, NFATC3, VEZT, SUCLG1, XPO4, CREB1, MTMR2, PTCD2, ZBTB41, ZER1,
SNX4, SERBP1, EI24, ARHGAP42, BIVM-ERCC5, LAMP1, PARD3, SYNJ1, MAP3K11, HIRA, SNW1, ZCCHC8, PCDHGA5, YTHDF1, PHLDB2, SAP130, TRIM47, ALMS1, ANKRD52, EPAS1, USP53, ITPRIPL1, USP49, KLF6, ADRM1,
ATP6V1C1, DLD, PIGO, SYNE2, COPB1, GEMIN6, CA12, CCN2, PSMD4, SESTD1, ATXN7L3B, RSBN1L, DCTN1, IGF2R, VMP1, HMCES, GOLPH3, WNT3, FGD1, CYP20A1, TRMT11, LARS1, PTPRT, TUG1, CDC37L1,
MED14, RFTN1, CHL1, CNOT9, BMERB1, RIGI, ZXDC, ZMYM4, NRXN1, ATCAY, MAGI2, KCNQ5, SSH2, RGPD6, NAA25, ZFYVE9, TUBG2, CAPN1, KIAA0319L, PER2, CEP19, DDX23, DZIP1, COPG1, OPTN,
ARHGAP32, KCND3, TGFBR1, PLEKHM3, PTPRF, ABCA1, HMGXB3, HSCB, ABAT, PSME1, KCNQ3, BTBD10, RPS6KA3, SLC49A4, HEXIM2, LOX, PIP4K2B, UBAP1, SLF1, GSS, RAPGEF2, ENSG00000288684, RELN, STAT1, MAPKAPK2,
SOX5, SDHA, HOMER1, MEST, ARAP2, HS3ST5, INPP4B, TMEM132B, HJURP, RAB8B, MTSS1, SEC23B, SLC46A1, KIF1A, NPTX2, DPYSL2, BLMH, GBA1, MAST3, TMEM33, MAPK6, ACVR1B, TOGARAM1, EIF2S3, GNAO1,
PDPR, GABPB1, SSH1, EIF5B, WSB2, AMACR, MAGED1, GNB2, CITED2, CMIP, EPC2, SEC24A, SLC4A1AP, BLTP2, RIMS2, UBXN7, RBM26, ANKHD1, PRUNE2, MYO6, MYO5A, ENSG00000255339, C22orf39, TRERF1, GINM1,
BRPF3, ZNF18, COL12A1, ADCY3, PLPBP, CBFA2T3, HS2ST1, JMJD6, MANBA, ANKRD13C, CELSR3, SHMT2, CC2D1A, PPP1CC, PDZD2, TFRC, ENSG00000283782, DHX15, TRAPPC14, RYR2, COMMD3-BMI1, PCDHA6, MICAL2, PCDHAC1, ENSG00000289720,
TANC2, PPME1, SEC14L1, ADGRB3, AMPH, ASTN1, NCOA6, PLRG1, IQGAP3, MRM2, CCDC47, BHLHE40, HMGCS1, CAMK2A, LRRTM2, PTPN9, FAM171B, CHEK1, CLEC2L, ENSG00000213204, PARP12, POLR1A, SMG5, TENT4B, EIF3M,
AXL, CDC27, SETBP1, CPOX, SLAIN2, NUP205, PIKFYVE, LRP2, PODXL2, FMR1, DNAJB9, TBCB, CORO1A, SLC16A1, ARFIP2, VPS37C, CDC42BPB

Targets supported by HITS-CLIP, Luciferase Reporter Assay (1):
NTRK3

Targets supported by HITS-CLIP, PAR-CLIP (251):
ABI3BP, ACACA, ACO2, ACSL3, ACTG1, ACTN4, ADD1, ADGRL1, ADNP, ADRB2, AFG3L2, AGPAT5, AHDC1, AKAP12, ANKHD1-EIF4EBP3, ANP32E, ANXA11, APTX, ARCN1, ARHGAP35, ARHGAP39, ARID1A, ARID1B, ASH1L, ATG13,
ATG9A, ATN1, ATXN1L, B4GALNT1, BAZ1A, BAZ1B, BCL2L1, BCL2L13, BMI1, BMP4, BRD4, BRD8, CABIN1, CAMSAP3, CCAR1, CCAR2, CCDC12, CCDC6, CCNI, CCT5, CDK12, CEMIP2, CEP120, CHD2, CHD4,
CIT, CLTC, CNOT1, COL18A1, COL6A1, CREBBP, CTDNEP1, DEDD2, DIAPH1, DNM2, DOCK1, DST, DYNC1H1, EEF2, EHMT1, EIF3D, EIF4A1, EIF4G1, EIF4G3, EMC1, EMC8, EP300, EPRS1, ERBB3, ERC1,
FAM120A, FARP1, FASN, FBXO41, FEN1, FERMT2, FGFR1, FN1, FOXK1, FUS, G3BP2, GBF1, GCN1, GID8, GLE1, GLOD4, GOLGA1, GOLGA2, GRIN2B, HDLBP, HECTD1, HECTD4, HNRNPA2B1, HNRNPK, HNRNPLL,
HNRNPUL1, HP1BP3, HSPG2, HUWE1, ILRUN, IRS2, ISG20L2, ISOC1, ITGB4, KCTD5, KCTD7, KDM2A, KDM3B, KDM5C, KIAA0232, KMT2A, KMT2C, KRAS, LARP1, LARP4B, LASP1, LDLR, LRCH1, LRRC41, LRRC59,
LRRC8D, MACF1, MAP1B, MAP4, MAPK1, MED13L, MIDEAS, MIEF1, MSH6, MTCL2, MTMR9, MYC, MYH9, MYO9A, MYOF, NBR1, NCAPD2, NECTIN2, NF2, NFYA, NR2C2, NUDC, NUDT12, NUP153, NUP210,
OGA, OTUD1, PACSIN2, PALS1, PAN3, PARG, PCBP2, PCNX1, PCNX3, PDCD4, PDIA4, PDZD8, PKP4, PNMA1, POLD2, POLR1E, PPIL1, PPP1R15B, PRR12, PRRC2A, PRRC2C, PSMC3, PXN, QSER1, RAB22A,
RAD21, RANBP2, RERE, RETREG3, REXO1, RLIM, RNF168, RPL4, RPRD2, RRP12, RUFY3, SAMD4B, SARS1, SATB2, SEC16A, SETD1B, SETD2, SETD5, SF3A3, SF3B2, SF3B3, SLC19A2, SLC38A2, SLCO4A1, SMARCA4,
SMG7, SNAPC4, SNRNP200, SNX19, SPATA13, SPCS3, SPEN, SPTBN1, SRGAP1, SRPRA, SRRM2, STARD3, STRN4, SULF2, SUSD6, TASOR2, TBC1D9B, TCERG1, TLN1, TMEM109, TMEM41B, TNKS2, TNRC6B, TOP1, TOP3A,
TPX2, TYK2, TYMS, U2AF2, UBR4, UBR5, UNC79, UROD, USP22, USP3, VDAC1, VPS13D, WAC, WASHC5, WNK1, WWP2, XPO5, XRN2, YTHDC1, YWHAG, ZBTB4, ZCCHC14, ZDHHC8, ZFHX3, ZNF638,
ZNF644

Targets supported by HITS-CLIP, PAR-CLIP, qCLASH (1):
- IQGAP1 (IQ motif containing GTPase activating protein 1)

Targets supported by PAR-CLIP (1161):
ADIPOR1, LCN2, BAIAP2, CLASP1, UAP1L1, SEPTIN11, MLYCD, NSFL1C, C2CD3, ABCA2, NCOR2, KIAA0753, PPFIA3, TMED5, ZNF768, BAG2, SART1, RNF141, MVK, SMCHD1, ASB6, HELZ2, JARID2, SPATS2L, TTC8,
DSTN, TBL3, MORF4L2, ATP11A, EPSTI1, COPE, NTSR1, MCM3, SEL1L, HASPIN, TP53BP1, WDR26, PFDN4, MAPKAP1, ARFGEF3, DNAJC14, POLD1, RING1, ZNF267, TEAD3, MDFI, ACTA1, GON4L, RUFY1, PTPN14,
UBE2S, SLC39A14, AP2A1, TRIP10, ZNF263, RHOA, NSD2, CNNM4, SDHC, ISYNA1, CYTH4, DHPS, SPIRE1, JCAD, RPRD1B, RNPS1, HSPA8, UPF2, NUDT21, S100A16, MLLT6, INCENP, LOC112694756, SSR1, RPS19,
ARHGAP28, RHOG, CRCP, USP39, RAD23B, AHSA1, FBXO11, C9orf78, PPL, EPHB1, ERCC2, STOM, STMN1, LMNB2, HMOX1, CBL, SET, KRT8, NPM3, SH3KBP1, PDCD11, LRP6, TRNAU1AP, CALD1, MKNK2,
ETV4, BRMS1, GFER, ZNF526, MRPS26, FAM20B, LONP1, DAG1, JUP, QKI, UBXN2A, C6orf89, NECTIN3, ERP29, TMEM127, CHMP2A, NCOA5, SND1, GNL2, PHTF2, MED13, EIF4H, MTCL1, LSM2, RNF139,
SF1, LYPD6, ZBTB40, ZNFX1, ZBTB5, SLC25A28, PROCR, LTBP3, ATP5PF, RAB5B, LTBR, CLPTM1, NHSL1, FLAD1, METTL14, RECQL5, PAPOLA, EIF1AD, PPP1R11, MET, DLST, PPP1R13L, CHD3, ZNF805, MCM2,
H3-3B, DCBLD2, MEIG1, NCOA1, SMIM15, RAB8A, DNAJC5, POLR2E, KIF1C, CLIC4, C2CD2, SFN, C11orf24, SLC1A6, PHB1, CPT1B, GALNT10, PDLIM7, CD226, SMAD4, UBTF, IGHMBP2, ZNF23, RBM12B, SRRT,
TAF10, TAOK1, MTOR, FBXO28, IFNGR2, PTPRG, DPM2, RBM12, TKT, GSK3A, IPO7, KNSTRN, POM121, PQBP1, TEAD1, MECP2, TACC2, MARK3, PLEC, ZNF79, TOMM5, PLBD2, BICD2, RNF111, ERGIC3,
GRHL2, DUSP2, AKR1A1, SLBP, ITM2C, NSD3, NONO, SPIN1, CELF1, SH3PXD2A, TRAK1, YTHDF3, DDX27, PCK2, LOC114841035, TAP2, PLXNB2, R3HDM1, DBN1, HPS4, NHSL3, PPP1R15A, ABL1, PDP1, PUS1,
ZNF24, COL6A2, RBBP6, CEP85, PELP1, ZC3H4, TTK, ABHD5, USP19, MBD1, DIAPH2, NRP1, KPNA6, OTUB2, FOXM1, IK, MLEC, SPTBN2, MBTPS1, PPM1G, RPS11, ARIH1, DSG2, TRAFD1, GOLGA4,
CNKSR3, ARK2N, FXR2, STARD7, SURF6, ILF3, PATL1, SMTN, INTS11, SRF, EFNB1, PROSER2, SNIP1, PALM2AKAP2, KITLG, KIFC1, HSP90AA1, TPT1, PEDS1, KLC1, ODC1, DDB2, XAB2, NACA, NELFA,
SCRIB, ELK4, ARF1, BCLAF1, CCNK, NFAT5, NOC2L, ZNF562, RBM22, ATXN7L3, ZNF367, BLZF1, CIZ1, F2RL1, TOMM7, STIM1, RTCA, PAF1, GNB1, DENND1A, MAF1, ITPKB, HERC6, NXN, CSPP1,
GLG1, DDIT3, FER, ZNF503, SYNE3, MRPS23, SMU1, PGLS, LMTK2, LGALS3BP, IDH1, PSMD2, VIM, EZH1, PAICS, MZT1, NCBP3, PUM1, ZBED6, PARP1, CTCF, ZNF335, CLU, GSK3B, GOLGA3,
RHOB, DUSP5, SACK1F, CDC25B, FHDC1, OTUD7B, COA8, KPNB1, TBL1XR1, DAB2, NCOA2, RAD52, HGS, CDK11A, E2F7, HOXB3, SSRP1, PRDM2, TP73, FBXL15, RPL23A, SRSF11, PFAS, PLXNB1, UNC13B,
PGD, SPICE1, ALOXE3, CSTF1, ALAS1, EEF1G, ZNF800, CCNE2, HNRNPU, CSNK1A1, MYO1C, SYNGR3, SRRM1, DHX38, IGFBP4, MCM3AP, SIPA1L3, PDE7A, CHTOP, C2CD2L, OCRL, ZYX, EMP1, TFG, EHD4,
PGM2, GGA1, EHBP1, ZNF106, KHSRP, KIF5B, KIF23, ELOVL5, CLK4, ERP44, PICALM, YAP1, RPL27, CTC1, USPL1, SRSF2, HSD3B7, MEGF8, SF3B4, MRPS34, ZFYVE26, HYPK, PER1, ZFP36L2, ATF7IP,
NOP56, MYNN, NPC1, PPARGC1B, CUX1, AFAP1, RPLP1, MAPK9, KMT2B, MARCKS, SLC44A1, TSR1, CHID1, PRKDC, BUB1, FLII, RPL7A, RAP2A, SLC4A7, MED15, RBM27, PCYT1A, MSN, ZNF623, SBNO1,
SLC71A2, TBC1D24, TTF1, OAZ1, JMJD1C, PM20D2, SEC31A, ZNF589, LDB1, PFKL, KCNH3, ZBTB35, RNF34, IPO5, TRIM32, XRCC3, ABCF2, GOLGA5, EAPP, PPP1R9A, CDK5RAP2, TUT1, DEPDC5, TSC1, DAXX,
POLR2B, ELFN2, PFKP, UBE2O, SPINDOC, SHROOM3, PPIB, AGO2, ARAP3, MNX1, DMXL1, PAG1, CWC22, ALDH9A1, UBE2Q1, TRAP1, NCOA4, BCORL1, APLP2, SLC4A2, SEPTIN9, RREB1, RFWD3, HNRNPF, NRAS,
NOTCH1, KRT85, BAZ2A, PDCL, AATF, CCDC174, NUP62, SPIRE2, NUDT3, EIF4B, MRC2, HSP90B1, C6orf132, NUMA1, SUPT7L, TTLL12, GTF2F1, STXBP1, STIP1, CIC, TUBGCP2, G3BP1, FOXJ2, ZNF678, IRF6,
IRF2, SPECC1L, CDCA7L, XRCC6, H4C5, TFIP11, STK24, MT2A, CAPN2, GPRC5A, SMARCB1, HDGF, CAD, TMED2, KAT6B, TPM2, HNRNPC, CTIF, PSMA5, TRAF7, FBXO5, POLE, IRF2BPL, TIPARP, ADAMTS10,
MAVS, STRN3, ZC3H14, ARAP1, MYO1B, CRABP2, ST6GALNAC6, AMOTL2, H2BC17, PPP1R37, PI4KA, TUFM, SUZ12, ZNF318, KIF24, STX18, UBA1, BMP2K, SEC13, EEF1AKMT4, HIPK2, CNN2, XRCC5, SUV39H1, ACHE,
RNF43, TNRC18, LEO1, TEAD2, CCDC107, NSD1, FURIN, TPM3, ASNS, GAPDH, TRIM56, SETD1A, HAX1, ALDH4A1, WWC2, HPCAL4, DICER1, AARS1, ST14, MGLL, TRIO, EIF5, HEATR6, KIF3B, NKX6-1,
MRPL4, SRCAP, ZC3H12A, PCDHGA10, NDUFS4, UHMK1, TMEM201, CNOT3, VCL, NPDC1, ATXN2L, AKT1S1, ZFP91, PLK1, BTBD3, NDUFB11, LDHA, CYTH3, METTL13, UBN1, RPS23, EIF3J, ZZZ3, PPAN-P2RY11, ZKSCAN1,
VAMP8, STK38, ZNF197, RDX, SYT7, CHMP5, CDK6, GLI2, ZNF296, SLC7A6OS, MKS1, PGAP6, FBXL18, VCP, NUDCD1, TCF4, KAT7, CCNQ, ATP6V1G1, DDX54, PHLDA1, PSMB3, EIF3L, RBMX, ZNF451,
USP5, SUGP1, KIDINS220, ATP5ME, PYGB, LEMD3, CCDC150, CLASRP, TRIM35, MEF2D, MAST2, ATL3, DAB2IP, CDK9, VAV2, SMURF2, ATMIN, RIPK1, KIF22, BUB3, SRSF6, SEC61A1, ITPR3, FOXK2, VPS26A,
CYTH1, RPL35, PKM, HAT1, FGF18, HINT3, IFT54, ZBTB7B, CARS1, SEMA7A, ZWINT, PROSER1, RAB1A, SLC41A1, CCNC, COX8A, SRP68, SBF1, ZNF696, MTSS2, YWHAE, FBRSL1, HSPA5, FLYWCH1, NCK2,
TIMM23, METAP1, SCD, JOSD1, ZNF646, CDC37, CCDC124, TCF25, IRF4, EXOSC10, CSNK1D, WDTC1, ENSA, EWSR1, SRC, PSMD3, ZCCHC10, WNT16, SREBF2, CNOT12, PRPS1, USP9X, JUN, YARS1, SLC67A2,
RBM6, FASTKD1, SCARB2, PLEKHA4, NME1, SF3A1, BLVRA, NEURL4, ACTN1, PTPRK, FOXN2, PDHA1, ESCO1, FOXP4, TXLNA, SMYD5, CDC20, H2BC15, CARMIL2, ATP6V1A, SMC1A, MLXIP, MNMIP1, DPP9, CACTIN,
BICRA, RBM33, DDX20, ADNP2, ZNF639, CHCHD3, TSPYL1, GPN3, ANKRD11, LMNB1, TARS1, CCDC137, SEC24D, HNRNPL, LRFN1, PPCS, RBM25, PSME3, LRRC58, CEP55, RPS21, PTPN11, CERS2, VPS11, ANXA1,
TUBB4B, DSP, IFT57, ZMAT2, MALT1, TJP3, MTF1, RNF38, PFDN1, PARP6, FKBP8, SLC25A44, TBC1D8, ADAR, RASA3, FOSL2, MCM7, RPL35A, MYO1D, EXOSC3, TMOD3, PUS3, APEX1, DNAAF5, RPS2,
CGN, SPAG5, CALR, GANAB, MAZ, BAHD1, BZW1, AHNAK, RAB11A, TCF20, SULT1A1, FSCN1, P4HB, NAT10, ZSWIM6, MTHFD2, ESYT2, SIPA1, TMCO1, NR1D2, SLC25A5, MTUS1, PPRC1, SELENON, BAZ2B,
PTPN6, IP6K2, COMMD2, ZNF496, TPGS2, WDR33, MICU1, CRAMP1, NDE1, SLC4A3, USP38, SLC7A5, SP1, RACK1, FAT1, MAK16, SS18, MDFIC, ITGA5, POGZ, IRAG1, DHCR24, ZC3H13, IKZF3, CBX2,
ARID5B, HMGB2, GPR83, THOC5, BCL9L, GRB2, NOB1, SYNJ2, DKK1, NFIC, SPTY2D1, MRPL17, URI1, APC, MSL1, GUK1, GATAD2A, CDH2, EIF4G2, RCL1, ZFP64, BRD3, NCKAP5L, MTMR14, JPH1,
AIMP1, TOX4, ANLN, SUPT6H, HINFP, HIVEP2, FAM53B, RCC1, INTS1, HSP90AB1, TRIM72, BAIAP2L1, KRR1, EIF3A, DYNC1LI2, SYMPK, STK38L, MARCHF5, KMT2E, PHRF1, SLC39A7, HMG20B, SFPQ, DHX40, S100A10,
AP1B1, CLIP1, RUSC2, PRKCSH, SAP30BP, AKT3, NUP98, RBBP4, ARID2, ITPK1, ORC6, COA6, DHRS7, SENP6, CDKN1A, KCNAB2, SHOC2, RAB14, ATP6V1E1, NUFIP2, FBXW4, VSNL1, CAPRIN1, CKAP5, DAZAP1,
PSMC5, HNRNPH1, ELAVL1, BABAM1, RNF14, EPPK1, CCT3, MAPRE1, LRRC3, RPN2, LMBR1L, SETX, E2F1, MRRF, RPL14, OSMR, PARD6B, RAB11FIP1, TRIM27, PCBP1, KDM6B, GARIN1A, GADD45A, TNRC6A, MRPL10,
EPS8, RELA, DDX51, FDFT1, MAN2A1, PCNP, TNFAIP3, BNIP2, LAMC1, ASTN2, DDR1, UBA52, RBM19, SIN3A, YLPM1, PHC3, CDC123, ABTB2, NCKAP1, ZNF609, CDC6, TACC3, WIPF2, ETF1, MYCBP2,
TSC22D1, NCBP2, UQCRC1, PRPF31, PDE4A, DPP8, EIF3C, PIM3, PFKFB4, PDCD6, PJA2, PXDC1, TMEM168, RBM14, ZBED4, CACNB1, PLIN3, RAD54L2, WASL, LMO4, WDR7, RARG, TRMT1, CHPF, GSTP1,
KHNYN, CD68, DR1, BCL7B, LUC7L2, OAS3, DDX10, HMG20A, SH3BP4, EFTUD2, RSL1D1, CWC15, BYSL, EGR1, UCP2, TNF, RFK, EP400, CTNNB1, HIC2, LUC7L3, PNPLA2, ST7, PA2G4, FOS,
BRSK1, ZNF670, KXD1, PTBP1, TGFBR2, PIK3R1, THOC6, BAG4, TRAPPC10, ZSCAN20, SPAG1, CDT1, BMS1, HNRNPDL, PRDX2, AMER1, DDX60, RMND5A, SCYL1, PTPN1, PBDC1, BPNT2, PHAX, XPO1, ZNF518A,
PAK6, GFI1, DBF4B, H1-2, ZBTB7A, PPP1R9B, CDH3, CLPB, SRP19, RPS18, ARPC2, CRTC2, RXRA, TIMELESS, TMEM107, CUL1, CPSF1, BRD2, PI4KB, ANAPC16, ABCC5, ANAPC5, FSTL1, ZBTB10, TAF7,
CCT7, POMGNT1, HERC4, RAB3D, SLC38A10, AP3D1, USP34, ARIH2, UNG, ALG3, POP1, PRPF18, LY6E, SON, NFE2L1, GAA, DNAJA4, ZNF268, JAK1, TMF1, UBE2C, MLLT10, ALDH1A3, TANC1, PHB2,
STXBP2, ANKRD50, RPS4X, KMT2D, AREL1, NKAP, ODR4, CDKL5, MAT2B, FOXP2, RPL37A, H2BC4, ARHGAP17, HM13, GTF2I, HMGCR, RBM41, ACOX1, TAF2, IARS1, CBX1, U2SURP, ANKIB1, CLDN12, USP36,
MED12, RNF113A, MEN1, TCF3, CRACR2A, DTL, SMG1, SOX12, B3GALT6, SHANK3, MAML1, KAT6A, GPATCH11, RTL8A, TAOK2, BRI3BP, FEM1A, UNC45A, PPARG, NAB2, PTK7, FXR1, SBK1, ENSG00000263020, NECAP1,
TFAP4, MED25, TUBGCP3, BOP1, TMEM200C, FLNC, GUCA1B, TMEM64, EZR, CSNK2A2, ENSG00000284292, GCLC, DGKA, TINAGL1, SUPT5H, TRIB3, PRPF8, JADE1, PNN, UBC, BICRAL, DIDO1, WWC1, ZNF33B, ZC3H7B,
MCM4, DPCD, SMARCA5, ZNF598, CDK8, FLNA, CCT4, ZNHIT3, RASGRF2, FAM168B, AKIRIN2

Targets supported by qCLASH (4):
- ANKRD33B (ankyrin repeat domain 33B)
- MT-ATP6 (mitochondrially encoded ATP synthase 6)
- MT-ND4 (mitochondrially encoded NADH dehydrogenase 4)
- MTX1 (metaxin 1)
